positive regulation of ERBB3 signaling pathway (GO:1905580)
Mus musculus, miEAA, GO Annotations indirect mature

microRNAs (3):
mmu-miR-181a-5p mmu-miR-182-3p mmu-miR-758-3p
